protein-containing complex
Rattus norvegicus, Gene Ontology annotations

A stable assembly of two or more macromolecules, i.e. proteins, nucleic acids, carbohydrates or lipids, in which at least one component is a protein and the constituent parts function together.

Identifier: GO:0032991
Synonyms: macromolecular complex; macromolecule complex; protein containing complex
Parent terms: is a cellular_component
Child terms with annotated genes: HIR complex (4); condensin complex (8); origin recognition complex (8); gamma-tubulin complex (13); inner kinetochore (16); outer kinetochore (23); Prp19 complex (14); radial spoke (13); radial spoke head (4); radial spoke stalk (1); polkadots (2); polycystin complex (1); stereocilia ankle link complex (6); MAML1-RBP-Jkappa- ICN1 complex (3); zona pellucida receptor complex (12); collagen trimer (44); DNA replication factor C complex (5); transcription regulator complex (538); hemoglobin complex (14); proteasome regulatory particle (19); eukaryotic translation initiation factor 2 complex (6); eukaryotic translation initiation factor 3 complex (16); eukaryotic translation elongation factor 1 complex (4); nascent polypeptide-associated complex (5); troponin complex (8); microtubule associated complex (135); Arp2/3 protein complex (9); spectrin (7); cohesin complex (11); F-actin capping protein complex (9); proteasome activator complex (4); proteasome regulatory particle, base subcomplex (10); proteasome regulatory particle, lid subcomplex (6); prefoldin complex (7); myosin complex (57); translation release factor complex (3); proteasome core complex, beta-subunit complex (12); immunoglobulin complex (50); proteasome accessory complex (26); junctional membrane complex (9); intraciliary transport particle (27); intraciliary transport particle A (23); intraciliary transport particle B (21); nucleocytoplasmic transport complex (15); septin complex (17); SCAR complex (11); Ndc80 complex (4); Rad17 RFC-like complex (5); G-protein beta/gamma-subunit complex (2); haptoglobin-hemoglobin complex (9); filamentous actin (33); mismatch repair complex (7); piccolo histone acetyltransferase complex (5); protein-DNA complex (249); protein-lipid complex (23); DNA recombinase mediator complex (7); CAF-1 complex (4); TSC1-TSC2 complex (3); BBSome (8); Scrib-APC-beta-catenin complex (3)
Aspect: cellular component
Further genes annotated only to more specific terms: 6238
Evidence codes: IBA biological aspect of ancestor; IDA direct assay; IEA electronic annotation; IMP mutant phenotype; IPI physical interaction; ISO sequence orthology; ISS sequence or structural similarity

Genes annotated directly (323):
- Eif4ebp1: part of, IDA PMID:18952566
- Gria3: part of, IPI with Pick1 PMID:10027300
- Cask: part of, IDA PMID:11356864; IDA PMID:15331416
- Cd36l1: part of, IDA PMID:20237389
- Chrna3: part of, IDA PMID:16129735; IEA
- Mgp: part of, IDA PMID:12676928; IDA PMID:12871556
- Scap: part of, IDA PMID:19158095
- Ptges3: part of, IDA PMID:20796173; ISO
- Tradd: part of, IDA PMID:12786973; IDA PMID:15590916
- Grb2: part of, IDA PMID:10973965
- Sec13: part of, IDA PMID:22303004
- Prps1: part of, IDA PMID:2546925; IDA PMID:9348095
- Epb41l1: part of, IDA PMID:12676536
- Dpysl2: part of, IDA PMID:19755421
- Rela: part of, IDA PMID:10620707; IDA PMID:12672265
- Actn4: part of, IDA PMID:15331416; IDA PMID:15823548; ISO
- Gsn: part of, IDA PMID:15823548
- Ocm: part of, IDA PMID:15323551
- Chrna6: part of, IDA PMID:16129735; IEA
- Prkca (protein kinase C, alpha): part of, IDA PMID:11007882; ISO
- Adcy2: part of, IDA PMID:16967511
- Smad4: part of, IDA PMID:16959941
- Calr: part of, IDA PMID:12401114
- Actb: part of, IDA PMID:15823548; ISO
- Gja1: part of, IMP PMID:15492000
- Canx: part of, IDA PMID:12401114
- Prpf3: part of, IDA PMID:21070191
- Reg3b: part of, IDA PMID:11278730
- Nf1: part of, IDA PMID:11356864
- Krt18: part of, IDA PMID:9353322; ISO
- Cd63: part of, IDA PMID:18211905
- Nf2: part of, IDA PMID:11316791
- LOC134486712 (platelet glycoprotein 4-like): part of, IDA PMID:20237389
- Ntrk1: part of, IDA PMID:17724123
- Fadd: part of, IDA PMID:15590916
- Chrnb2 (cholinergic receptor nicotinic beta 2 subunit): part of, IDA PMID:16129735
- Git1: part of, IDA PMID:12629171
- Apcs: part of, IDA PMID:12676928
- Traf6: part of, IDA PMID:20967881; IEA; ISO
- Itpr1: part of, IDA PMID:12676536; ISO
- Ppib: part of, ISS
- Akap11: part of, IDA PMID:18385542; IDA PMID:8621616
- Muc4: part of, IDA PMID:20054827
- Slc22a6: part of, IDA PMID:16000875
- St13: part of, IDA PMID:7585962; IDA PMID:9528774
- Rgs12: part of, IDA PMID:17380122
- Amn: part of, IDA PMID:17990981
- Panx1: part of, IDA PMID:17715132; IDA PMID:19416975
- Myl12b: part of, IDA PMID:15823548
- Tp63: part of, IDA PMID:15623521
- Myl12a (myosin light chain 12A): part of, IDA PMID:15823548
- Stip1 (stress-induced phosphoprotein 1): part of, IDA PMID:9528774; ISO
- Ptgs2: part of, IDA PMID:16479074
- Pros1: part of, IDA PMID:7608128
- Prmt1: part of, IDA PMID:15837430
- Eif4e: part of, IDA PMID:18952566
- Scin: part of, IDA PMID:15823548
- Pex14: part of, IDA PMID:11397814; IEA; ISO
- mt-Cytb: part of, IDA PMID:6263624
- Cad: part of, IDA PMID:26565
- Rgs4: part of, IDA PMID:9108480
- Mmp3: part of, IDA PMID:16935996
- Casp1: part of, IDA PMID:19416975; IEA; ISO
- Chrna2: part of, IDA PMID:16129735
- Ap2a1: part of, IDA PMID:11423532
- Lrp2: part of, IDA PMID:22349218
- Cabp1: part of, IDA PMID:17224447
- Gstm2: part of, IDA PMID:11015213
- Ptpn11: part of, IDA PMID:10973965; ISO
- Anxa6: part of, IDA PMID:15823548
- Il1rap: part of, IDA PMID:21314939
- P2rx1: part of, IDA PMID:17287520
- Lims1 (LIM zinc finger domain containing 1): part of, IDA PMID:17167118; IDA PMID:17934340
- Sipa1l1: part of, IDA PMID:15823548
- Patj: part of, IDA PMID:18621709
- Stau2: part of, IDA PMID:20596529
- Myd88: part of, IDA PMID:21314939
- Myo6: part of, IDA PMID:12050163
- Atg12: part of, IDA PMID:18059433; IEA
- Reg1a: part of, IDA PMID:11278730
- Palm2akap2: part of, IDA PMID:17081990
- Suclg1: part of, IDA PMID:11831846
- Camk2d: part of, IDA PMID:22360269
- Ywhab: part of, IDA PMID:12786973
- Got2 (glutamic-oxaloacetic transaminase 2): part of, IDA PMID:3997814
- Cacna1a: part of, IDA PMID:17068255; IEA
- Nup62: part of, IDA PMID:24574455
- Cdc37: part of, IDA PMID:16335536
- Pard6b (par-6 family cell polarity regulator beta): part of, IDA PMID:18621709
- Dnmt1: part of, IDA PMID:12473678
- Glul: part of, IDA PMID:28323; IDA PMID:4403443
- Dnm2: part of, IDA PMID:17257598
- Gucy1a1 (guanylate cyclase 1 soluble subunit alpha 1): part of, IDA PMID:16024662
- Tubb4b: part of, IDA PMID:18220421
- Hdac5: part of, IDA PMID:22360269
- Ppfia1: part of, IDA PMID:12522103
- Pard6g: part of, IDA PMID:18621709
- Slc27a5: part of, IDA PMID:9390170
- Nfkb1: part of, IDA PMID:10620707; IDA PMID:16135962; IEA
- Gsk3b: part of, IDA PMID:17329210
- Psen1: part of, IDA PMID:15456764; IEA; ISO
- Anxa1: part of, IDA PMID:10548514
- Hdac4: part of, IDA PMID:22360269
- Strada: part of, IDA PMID:14511394
- Xrcc6: part of, IDA PMID:14576192; IEA; ISO
- Syp: part of, IDA PMID:8567678
- Rims2: part of, IDA PMID:16732694
- Tpm1: part of, IDA PMID:15823548
- Ybx1 (Y box binding protein 1): part of, IDA PMID:20596529
- Sptbn1: part of, IDA PMID:15331416
- Mapk1: part of, IDA PMID:15781236
- Dpys: part of, IDA PMID:8307005
- Pard6a: part of, IDA PMID:18621709
- Cd2ap: part of, IDA PMID:16617054
- Rnf40: part of, IDA PMID:12121982
- Prmt5: part of, IDA PMID:12101096; IDA PMID:15837430
- Exoc4: part of, IDA PMID:19885391
- Cps1: part of, IDA PMID:17669278
- Wwc1: part of, IDA PMID:19885391
- Spp2: part of, IDA PMID:12676928
- Atp6v0d1: part of, IDA PMID:8567678
- Sod1: part of, IDA PMID:19686298; ISS; IEA; ISO
- Birc3: part of, IDA PMID:12786973; IDA PMID:15590916
- Il1r1: part of, IDA PMID:21314939
- Rapgef2: part of, IDA PMID:17724123
- Esr1: part of, IDA PMID:18434427; ISO
- Myh9: part of, IDA PMID:15823548; ISS; ISO
- Tg (thyroglobulin): part of, IDA PMID:12401114
- Ppp3cb (protein phosphatase 3 catalytic subunit beta): part of, IDA PMID:16306226
- Hsp90aa1: part of, IDA PMID:20796173; IBA; IEA; ISO
- Casp8: part of, IDA PMID:15590916; IEA; ISO
- Axin2: part of, IDA PMID:9566905
- Tubb4a: part of, IDA PMID:18220421
- Wdr6: part of, IDA PMID:17720279
- Gstm1: part of, IDA PMID:11015213
- Xiap: part of, IDA PMID:19416975; IEA
- Crb3: part of, IDA PMID:18621709
- Jun: part of, IDA PMID:19255142
- Pycard: part of, IDA PMID:19416975; IEA; ISO
- Rbpj: part of, IDA PMID:11997524
- Kif1a: part of, IDA PMID:12522103
- Map2: part of, IDA PMID:15623521
- Tab1: part of, IDA PMID:16617054
- Fkbp4: part of, IDA PMID:20796173
- Ncoa6: part of, IDA PMID:10866662
- Tgfbr1: part of, IDA PMID:16617054
- Kat5: part of, IDA PMID:11441186; IEA
- Flt3: part of, IDA PMID:18261979
- Atg5: part of, IDA PMID:18059433; IEA
- Strn: part of, IDA PMID:16445688; IEA
- Actl7a: part of, IDA PMID:21278383; ISO
- Pard3: part of, IDA PMID:18621709
- Sost: part of, IDA PMID:15199066
- Nphs1: part of, IDA PMID:15331416
- Sin3a: part of, IDA PMID:10491605; IEA
- Golga2: part of, IDA PMID:11927603
- Sipa1: part of, IDA PMID:15196935
- Myo1e (myosin IE): part of, IDA PMID:17257598
- Mbl2: part of, IMP PMID:9920905
- Cdkn1b: part of, IDA PMID:10198213
- Adcy4: part of, IDA PMID:16967511
- Rtn4: part of, IDA PMID:15640160
- Unc13a: part of, IDA PMID:16732694
- Stk11: part of, IDA PMID:14511394
- Dixdc1: part of, IDA PMID:19339625
- Pick1: part of, IDA PMID:10027300; IDA PMID:11007882
- Pvalb (parvalbumin): part of, IDA PMID:15323551
- Gab2 (GRB2-associated binding protein 2): part of, IDA PMID:10973965
- Strn3: part of, IDA PMID:18434427
- Xrcc5: part of, IDA PMID:14576192; ISO
- Akt1s1: part of, IDA PMID:17457363
- Stxbp2: part of, IDA PMID:17442889
- Prpsap2: part of, IDA PMID:2546925
- Cd2: part of, IDA PMID:9576909
- Gria2: part of, IPI with Pick1 PMID:10027300; IDA PMID:17329210
- Aqp4: part of, IDA PMID:20153404
- Gchfr: part of, IDA PMID:11818540; IDA PMID:15448133
- Pabpc1: part of, IDA PMID:20596529
- Tubb5: part of, IDA PMID:18220421
- Pc: part of, IDA PMID:19858196
- Akap7 (A-kinase anchoring protein 7): part of, IDA PMID:17901878; ISO
- Prkar2a: part of, IDA PMID:17081990; ISO
- Gnb2: part of, IDA PMID:16967511
- Nos1: part of, IDA PMID:18591664
- Atp5if1: part of, ISS
- Nup58: part of, IDA PMID:26046439
- Prps2 (phosphoribosyl pyrophosphate synthetase 2): part of, IDA PMID:2546925; IDA PMID:9348095
- Strn4: part of, IDA PMID:16445688
- Prkaa1: part of, IDA PMID:14511394
- Erc2: part of, IDA PMID:12163476
- Parva: part of, IDA PMID:17167118; IDA PMID:17934340
- Pik3r1: part of, IDA PMID:10973965
- Srebf1: part of, IDA PMID:19158095
- Ttr: part of, IDA PMID:9260907
- Jund: part of, IDA PMID:15860571
- Nlrp1a: part of, IDA PMID:19416975
- Pf4: part of, IDA PMID:12676928
- Cel: part of, IDA PMID:9701565
- Prkaca: part of, IDA PMID:12672265
- Gnb5: part of, IDA PMID:10840031
- Cav1: part of, IDA PMID:22492718; ISO
- Fabp1: part of, IDA PMID:22303004
- Traf2: part of, IDA PMID:12786973; IDA PMID:15590916; IDA PMID:20967881
- Kcnma1: part of, IDA PMID:17068255
- Prpsap1: part of, IDA PMID:2546925
- Tnfrsf1a: part of, IDA PMID:15590916; IDA PMID:20967881
- Cd44: part of, IDA PMID:11316791; IEA
- Bhmt: part of, IDA PMID:17669278
- Ahsg: part of, IDA PMID:12676928
- Aldh1l1: part of, IDA PMID:17669278
- Sptan1: part of, IDA PMID:15331416; IDA PMID:15823548
- Ctnnb1: part of, IDA PMID:12533412; ISO
- Ywhaq: part of, IDA PMID:17457363; IEA; ISO
- Gjb1 (gap junction protein, beta 1): part of, IDA PMID:15817491
- Gria1: part of, IDA PMID:17329210
- Cd48: part of, IDA PMID:9576909
- Cd36: part of, IDA PMID:20237389
- Nup153: part of, IDA PMID:19505478
- Hk3: part of, IDA PMID:11068878
- Cdc20: part of, IDA PMID:7513050
- Mecp2: part of, IDA PMID:12473678; IDA PMID:21070191
- Prkag1: part of, IDA PMID:14511394
- Rab5a: part of, IDA PMID:14709549
- Akap6: part of, IDA PMID:11296225; IDA PMID:16306226; IEA
- Sdc1: part of, IDA PMID:11431373
- Atp2a2: part of, IDA PMID:17901878
- Chrnb3: part of, IDA PMID:16129735
- Suclg2: part of, IDA PMID:11831846
- Mtor: part of, IDA PMID:7822316
- Ep300: part of, IDA PMID:21252119; ISO
- Septin5: part of, IDA PMID:10321247
- Ndufa5 (NADH:ubiquinone oxidoreductase subunit A5): part of, IDA PMID:3933483
- Chrnb4: part of, IDA PMID:16129735
- Dnm1: part of, IDA PMID:17257598
- Vdac1: part of, IDA PMID:9459579
- Rgs6: part of, IDA PMID:12140291
- Irs4: part of, IDA PMID:17720279
- Apba1: part of, IDA PMID:9395480
- Ruvbl1: part of, IDA PMID:10565543
- Hnf1a: part of, IDA PMID:15598887; IEA; ISO
- Rest: part of, IDA PMID:10491605
- Rapgef4: part of, IDA PMID:19734897
- Nup54: part of, IDA PMID:26046439
- Rbp4 (retinol binding protein 4): part of, IDA PMID:9260907
- Nog: part of, IDA PMID:15199066
- Casp4: part of, IDA PMID:19416975; ISO
- Nr0b2: part of, IDA PMID:10648597; IDA PMID:15860571
- Ran: part of, IDA PMID:19505478; ISO
- Ddx39b: part of, IDA PMID:10220587
- Rph3a: part of, IDA PMID:14960300
- Grin2c: part of, IDA PMID:20660562
- Grin3a: part of, IDA PMID:20660562
- Adipoq: part of, IDA PMID:22973892
- Smad2: part of, IDA PMID:16959941; ISO
- Hdac1: part of, IDA PMID:10491605; IEA; ISO
- Ilk: part of, IDA PMID:16170337; IDA PMID:17167118; IDA PMID:17934340
- Pde4d: part of, IDA PMID:11296225
- Pals1: part of, IDA PMID:18621709; IEA; ISO
- Birc2: part of, IDA PMID:15590916
- Prkab1: part of, IDA PMID:14511394
- Rgs7 (regulator of G-protein signaling 7): part of, IDA PMID:10840031
- Arhgef7: part of, IDA PMID:11950598; ISO
- Rab5al1: part of, IDA PMID:14709549
- Nfkbia: part of, IDA PMID:16135962
- Gucy1b1: part of, IDA PMID:16024662
- Cdh2: part of, IDA PMID:12533412
- Gnai1 (G protein subunit alpha i1): part of, IDA PMID:9108480
- Tubb3: part of, IDA PMID:18220421
- Apbb1: part of, IDA PMID:11441186
- Svs4: part of, IDA PMID:10583398; IDA PMID:14717694
- Ywhaz (tyrosine 3-monooxygenase/tryptophan 5-monooxygenase activation protein, zeta): part of, IDA PMID:11563969
- Synj1: part of, IDA PMID:17257598
- Keap1: part of, IDA PMID:20026152; ISO
- Nherf2: part of, IDA PMID:22349218
- Ift80: is active in, IEA
- Bcl10: part of, IDA PMID:12786973; ISS; IEA; ISO
- Stxbp1: part of, IDA PMID:19255244
- Stx1a: part of, IDA PMID:19255244
- Mmp9: part of, IDA PMID:16935996
- Cav3: part of, IDA PMID:12649076; IDA PMID:16479074
- Pex5: part of, IDA PMID:11397814; ISO
- Hspa1b (heat shock protein family A (Hsp70) member 1B): part of, IDA PMID:16135962; ISO
- Pi4k2a: part of, IDA PMID:18256276
- Prkaa2: part of, IDA PMID:14511394
- Cacna1c: part of, IDA PMID:17068255; IDA PMID:17224447
- Cplx1 (complexin 1): part of, IDA PMID:19255244
- Sdc3: part of, IDA PMID:11356864
- Cav2: part of, IDA PMID:12649076; IDA PMID:15781236; IDA PMID:16000875; ISO
- Ncstn: part of, IDA PMID:15456764; IEA; ISO
- Cubn: part of, IDA PMID:17990981
- Fer: part of, IDA PMID:12700184
- Rfc1: part of, IDA PMID:11356826
- Chd8 (chromodomain helicase DNA binding protein 8): part of, IDA PMID:11744694; ISO
- Tubb6: part of, IDA PMID:18220421
- P2rx7: part of, IDA PMID:19416975
- Gdi1: part of, IDA PMID:12426384
- Mapk8ip2: part of, IDA PMID:12024021
- Anxa2: part of, IDA PMID:15823548
- Aqp2: part of, IDA PMID:15196935; IDA PMID:15823548
- Bmp2: part of, IDA PMID:12871556; ISO
- Rab3a: part of, IDA PMID:12426384
- Pln: part of, IDA PMID:17901878
- Kidins220: part of, IDA PMID:17724123
- Chrna4: part of, IDA PMID:16129735
- Nr3c1: part of, IDA PMID:12672265; ISO
- Aif1l: part of, IDA PMID:15823548
- Ripk1: part of, IDA PMID:12786973; IDA PMID:15590916; IEA; ISO
- Hspa1a: part of, IDA PMID:16135962; ISO
- Grin1: part of, IDA PMID:20660562
- Dpysl5 (dihydropyrimidinase-like 5): part of, IDA PMID:10851247
- Rapgef1: part of, IDA PMID:20190816
- Hspa8: part of, IDA PMID:10198213; IDA PMID:20596529; IDA PMID:9528774
- Ugt1a6a: part of, IDA PMID:17965520
- Cab39: part of, IDA PMID:14511394
- Mapk3: part of, IDA PMID:15781236
- Hk1: part of, IDA PMID:9459579
- Cacna1b: part of, IDA PMID:17068255; IEA
- Skap1: part of, IDA PMID:12681493
- Iqgap1: part of, IDA PMID:15331416
- Grm7: part of, IDA PMID:11007882
- Gch1: part of, IDA PMID:11818540; IDA PMID:15448133; IDA PMID:22479495; ISO
- Ryr2: part of, IDA PMID:16306226; IEA; ISO
- Magi2: part of, IDA PMID:15331416; IDA PMID:17724123

Genes annotated directly: part of, ISO (343):
Carm1, Map3k5, Bckdha, H4c8, H4c1, Serf1, Rnf168, Rbbp4, H2bc12, Hira, Ly6g5c, Pdgfra, Bcl2, Stat1, Tes, Plekha2, Mpp4, Rps7, Cd74, C1qtnf2, Akap10, Neb, Clns1a, Ercc6l2, Clstn3,
Fyb1, Ryr1, Cftr, Pkn2, Lmo2, Npr3, Ssbp3, Dtna, Esam, Prkar1a, Ifitm3, Rassf2, Hmgcl, Prkdc, Utrn, Cd69, H2bc9, H3f3b, Cep290, Myc, Dgkh, Top2a, Mysm1, Pkn1, Rbm4b,
Dusp29, Ikzf4, Padi4, Grb10, C1qtnf6, Olfm4, Uba3, Slc7a1, Nae1, Ar, Ube2n, App, Gigyf1, Bcr, C3, Zfp42, Ccp110, Myo5b, Ark2c, Rab3gap2, Lbh, B4galt1, Arhgap29, Ifitm1, F8,
Crb2, Rbmx, Hmgb2l1, Rbbp4l1, Ksr1, Dffb, Grwd1, Cdk8, Nlrp5, Tle6, Axin1, Sh3glb1, Stt3b, Cxcr4, Ezr, Zc3h18, Adam3, Ly6g6d, C1qtnf5, Ube2d1, Tal1, Ube2v1l1, Nek6, Commd10, Ubqln1,
Set, Mettl23, Hnrnpu, Vps26c, Myh2, Mff, Cdkn2a, Pcp4, Qars1, Tmem147, Rpl11, Btbd1, Kpnb1, Cdc42, Pax2, Pecam1, Hnrnpc, Plcb3, Trpc1, Gopc, Usp28, Gpsm2, Aicda, Smad7, Psmg4,
Chek1, Rbm10, Wasf2, Pdss1, Cdk5rap3, Trps1, Cavin1, Snx31, Cnnm4, H3f3a, Cbx5, Dffa, Syk, Cdkn1a, Rpl10, Ube2d2, H4cl1, Ncoa3, Rpl3, Bckdhb, F7, Tsc1, Pex19, H3c1, Mitf,
Frmpd4, Mettl18, Egfr, Nrxn2, F9, Pdcl3, Sugt1, Arf1, Slc41a1, LOC134485743, Cic, Chaf1a, H3c10, Ddb2, Cnst, Serpina5, Kif11, Tp53, Slc51a, Hdac2, Golt1b, C1qtnf3, Laptm5, Gpn3, Cisd2,
Znrf2, Mapkapk5, Atxn1, Cxadr, Pard3b, Hdac6, Sirt1, Ahr, Rabep1, Ikbkg, Ubr5, Trmt112, Npm1, Asf1a, Dctn1, Stk3, Ocln, Setsip, Fbxw7, Akt1, Hat1, Ifitm2, Cul4b, Bcl3, Higd1a,
Uggt1, Atp1a1, Hemk2, Ltf, Lamtor5, Cryaa, Lalba, Tra2b, Rftn1, Kdm1a, Ptpn6, Vps35l, Nppb, Vrk2, Rad51, Clnk, Ferry3, Vsig4, Ric1, Snu13, Eya1, Dazl, Rgs11, Vcl, Spats2l,
Rbbp6, Snx17, Dgki, Slc12a7, Hypk, H3f3l1, Commd1, Coq4, Qtrt1, Pram1, Prdx3, Ripk3, Smad1, F2rl2, Pdss2, Hist1h2ao, Ufl1, Commd7, Desi1, Pex3, Dnm1l, Epb41, Mettl21c, Crkl, Ppial4d,
Cnot9, Rpl5, Ncoa2, Tjp1, Uty, Nedd4, Ercc5, Ddb1, Tank, Septin7, Hmgb2l2, Commd5, Usp7, Ptn, Trpc4, Adam2, Pdha1, Ooep, Crebbp, Ankra2, Otx2, Ogt, Stra6, Hsf1, Stx2,
H4c14, Maged1, Ube2v1, Hspa5, Rab7a, Cfhr1, Brca1, Mtmr9, Ogg1, Khdrbs3, Ppia, Men1, Dot1l, Snx2, Hif1a, Tcf3, Htt, Eps8l2, Nrxn1, Hcfc1, Dph2, Emc1, Comp, Klc2, Rad51ap1,
Hmgb2, Trip4, Ankrd1, Tbp, Retreg3, Polg, Lyn, Stat4, Pxmp2, Stap1, Brca2, Nrxn3, Zc4h2, Incenp, Kin, Exog, Clu, Zfp703, Mbp, Cltc, Ly6g6c, Cgnl1, Dcaf7, Arhgap33, Semg1,
Scp2, Gpsm1, Cited2, Hist1h3b, Clec12b, F11r, Klk1c10, Asf1b, Cntfr, Pglyrp3, Nek2, Birc5, Rnf111, Ctu2, Acvr2b, Tomm40l, Cntf, Pam16

Genes annotated directly: part of, IBA; ISO (4):
- Rad51ap2 (RAD51 associated protein 2)
- Khdc3 (KH domain containing 3, subcortical maternal complex member)
- Hsp90ab1 (heat shock protein 90 alpha family class B member 1)
- Slc51b (SLC51 subunit beta)

Genes annotated directly: part of, IEA; ISO (207):
Abl1, Acr, Acta2, Adsl, Alk, Amelx, Amfr, Apaf1, Atf4, Becn1, Blm, Bmp6, C1ql2, Calm1, Calm2, Calm3, Camkmt, Card9, Casp9, Cat, Cavin3, Ccdc22, Ccdc93, Ccm2, Cd19,
Cd9, Cdx2, Cep250, Cep76, Cep97, Cfap263, Chaf1b, Chd4, Cirsr, Ckap5, Cldn1, Cldn3, Col6a1, Col6a2, Commd2, Commd3, Commd4, Commd6, Commd8, Commd9, Coq5, Coro1a, Cox11, Crk, Crybg3,
Ctdp1, Dazap1, Dazap2, Dhx9, Dmd, Dnajc19, Dph1, Dtx3l, E2f1, Eppin, Eps8l1, Ercc8, Erlin1, Erlin2, Etfbkmt, Fam186b, Fbxo7, Fen1, Fis1, Fkbp8, Foxo3, Frmpd1, Gdf11, Gga1, Gga3,
Gigyf2, Gnat3, Gpx4, Gtf2f1, Hand2, Hes1, Hoxa11, Hsp90b1, Hsph1, Ikzf1, Ikzf5, Ildr1, Insc, Ipo4, Irak1, Itch, Itgb3, Kat2b, Khdrbs1, Kif24, Kmt2e, Krit1, Ldb1, Lsm4, Ltbp1,
Ly6g5b, Malt1, Mapk6, Mbd3, Mdm2, Mettl22, Mier1, Mier2, Mier3, Mllt10, Mreg, Nasp, Nat9, Ncln, Ncoa1, Ndn, Nfe2l1, Nod2, Nphs2, Nppa, Nppc, Nufip1, Numa1, Oxa1l, P4hb,
Pak1, Palb2, Parp1, Parp9, Pcm1, Pex11a, Pex11b, Pex11g, Pglyrp4, Plcb1, Polb, Polrmt, Ppm1e, Ppp1cc, Ppp5c, Prkn, Psen2, Psmg3, Ptpn1, Pxk, Qtrt2, Rab11a, Rad23a, Rad52, Rad54l,
Radil, Rara, Rasip1, Rbm17, Rbm39, Rcc1, Relb, Rgp1, Rilp, Ripk2, Rnf220, Rpl23, Sall4, Sash1, Sem1, Sirt3, Ski, Skil, Smad5, Smad6, Snca, Snta1, Sntb1, Sntb2, Snx1,
Snx4, Sptb, Srcap, Srrt, Ssx2ip, Stk4, Taf4, Taf6, Tfam, Tfcp2, Tgm3, Tmem102, Tollip, Triap1, Trim28, Ubqln4, Ubxn6, Uggt2, Uvrag, Vcp, Vcpkmt, Vps29, Vps72, Wars1, Wasf1,
Wipi2, Xpo1, Xpo6, Zbtb16, Zbtb17, Zfyve9, Zmpste24

Genes annotated directly: part of, ISS; ISO (14):
Alb Als2 Arhgef2 Capn3 Gstp1 Hspd1 Id2 Krt14 Mef2c Nkx2-5 Phb2 Rab3gap1 Tbx5 Usp10

Genes annotated directly: part of, IBA; IEA; ISO (4):
Crb1 Eef1akmt3 Eef2kmt Mettl21a

Genes annotated directly: part of, IEA (28):
Ddx20 Sdf2 Ttn Sdf2l1 Kcnip1 Ncor2 Rfc3 Dyrk2 Hnrnpab Med20 Ctnnbip1 Cacna1e Ttc27 Kcnip3 Adgrv1 Stau1 Mcm6 Kcnip2 Pcf11 Denr Siglec15 Ccnc Kcnip4 Eef1e1 Ern1
Ppie Slc7a15 Htra2

Genes annotated directly: part of, ISS; IEA; ISO (8):
Bsnd, Cdca8, Cryab, Krt5, Lhx1, Ppm1f, Sox9, Zc3h12a
